# urethral fold of female

Organism: Mus musculus
Source: Alliance of Genome Resources curated wild-type expression
Aspect: anatomical structure

The urethral fold of female (TS:20-TS:27) is the mesenchyme adjacent to the epithelium of phallic urethra that is thought to fuse during internalization of the urethra in males, however whether or not this mesenchyme fuses is unclear. Present in both males and females from E12.5 (Suzuki et al., 2002). Part of the genital tubercle of male/female, part of the urethra of male/female and part of the phallic urethra of male/female. As the genital tubercle becomes the penis/clitoris, the urethral folds become part of the penile/clitoral urethra. Absent after internalisation of the urethra in postnatal males.  Absent from postnatal females.

Genes expressed here (7):
- Aldoa (aldolase A, fructose-bisphosphate): (TS20, RNA in situ) PMID:27173853
- Dgkk (diacylglycerol kinase kappa): (TS26, immunohistochemistry) PMID:26162297
- Epha4 (Eph receptor A4): (TS25, RNA in situ)
- Isl1 (ISL1 transcription factor, LIM/homeodomain): (TS23, RNA in situ)
- Myl9 (myosin, light polypeptide 9, regulatory): (TS23, RNA in situ)
- Smc2 (structural maintenance of chromosomes 2): (TS20, RNA in situ) PMID:27173853
- Tcf7 (transcription factor 7, T cell specific): (TS23, RNA in situ)

Identifier: EMAPA:30927
Parent terms: is a urethral fold; part of genital tubercle of female
